Abnormal Tricuspid Valve Morphology MP:0002624
Mus musculus, Enrichr library MGI Mammalian Phenotype Level 4 2024

Set type: genes associated with a phenotype
Resource: http://www.informatics.jax.org/

Genes (11):
- Megf8 (multiple EGF-like-domains 8)
- Ntrk3 (neurotrophic tyrosine kinase, receptor, type 3)
- Adam17 (a disintegrin and metallopeptidase domain 17)
- Cybb (cytochrome b-245, beta polypeptide)
- Idua (iduronidase, alpha-L)
- Ift140 (intraflagellar transport 140)
- Rxra (retinoid X receptor alpha)
- Hey2 (hairy/enhancer-of-split related with YRPW motif 2)
- Pdlim7 (PDZ and LIM domain 7)
- Adam19 (ADAM metallopeptidase domain 19)
- Nkx2-5 (NK2 homeobox 5)
